# Febrile seizure (within the age range of 3 months to 6 years)

Organism: Homo sapiens
Source: Human Phenotype Ontology gene annotations

A febrile seizure is any type of seizure (most often a generalized tonic-clonic seizure) occurring with fever (at least 38 degrees Celsius) but in the absence of central nervous system infection, severe metabolic disturbance or other alternative precipitant in children between the ages of 3 months and 6 years.

Genes with this phenotype in their diseases (145):
- AASS (aminoadipate-semialdehyde synthase): hyperlysinemia (OMIM:238700, 1/2)
- ABHD16A (abhydrolase domain containing 16A, phospholipase): spastic paraplegia 86, autosomal recessive (OMIM:619735, 1/4)
- ACADM (acyl-CoA dehydrogenase medium chain): Medium chain acyl-CoA dehydrogenase deficiency (ORPHA:42, occasional)
- ADGRV1 (adhesion G protein-coupled receptor V1): Genetic epilepsy with febrile seizure plus (ORPHA:36387, frequent); febrile seizures, familial, 4 (OMIM:604352)
- AGO1 (argonaute RISC component 1): neurodevelopmental disorder with language delay and behavioral abnormalities, with or without seizures (OMIM:620292, 1/1)
- ALDH4A1 (aldehyde dehydrogenase 4 family member A1): Hyperprolinemia type 2 (ORPHA:79101, occasional)
- AMFR (autocrine motility factor receptor): spastic paraplegia 89, autosomal recessive (OMIM:620379, 2/20)
- AP4S1 (adaptor related protein complex 4 subunit sigma 1): hereditary spastic paraplegia 52 (OMIM:614067, occasional)
- APP (amyloid beta precursor protein): ABeta amyloidosis, Arctic type (ORPHA:324723, very frequent)
- ARX (aristaless related homeobox): Early infantile developmental and epileptic encephalopathy (ORPHA:1934, occasional)
- ASXL2 (ASXL transcriptional regulator 2): Shashi-Pena syndrome (OMIM:617190, 3/6)
- ATP6V0C (ATPase H+ transporting V0 subunit c): epilepsy, early-onset, 3, with or without developmental delay (OMIM:620465, 4/4)
- ATP6V1A (ATPase H+ transporting V1 subunit A): developmental and epileptic encephalopathy 93 (OMIM:618012, 4/4)
- AUH (AU RNA binding methylglutaconyl-CoA hydratase): 3-methylglutaconic aciduria type 1 (OMIM:250950)
- CACNA1E (calcium voltage-gated channel subunit alpha1 E): Early infantile developmental and epileptic encephalopathy (ORPHA:1934, occasional)
- CACNA1H (calcium voltage-gated channel subunit alpha1 H): Childhood absence epilepsy (ORPHA:64280, occasional)
- CACNB4 (calcium voltage-gated channel auxiliary subunit beta 4): episodic ataxia type 5 (OMIM:613855, 2/9); Juvenile myoclonic epilepsy (ORPHA:307, occasional); epilepsy, idiopathic generalized, susceptibility to, 9 (OMIM:607682, 2/11)
- CAMK2A (calcium/calmodulin dependent protein kinase II alpha): intellectual developmental disorder, autosomal dominant 53 (OMIM:617798, 1/14)
- CASK (calcium/calmodulin dependent serine protein kinase): Early infantile developmental and epileptic encephalopathy (ORPHA:1934, occasional)
- CASR (calcium sensing receptor): epilepsy, idiopathic generalized, susceptibility to, 8 (OMIM:612899, 1/9)
- CDKL5 (cyclin dependent kinase like 5): Early infantile developmental and epileptic encephalopathy (ORPHA:1934, occasional)
- CEP85L (centrosomal protein 85L): lissencephaly 10 (OMIM:618873, 2/12)
- CHD2 (chromodomain helicase DNA binding protein 2): developmental and epileptic encephalopathy 94 (OMIM:615369, 1/6)
- CHD8 (chromodomain helicase DNA binding protein 8): intellectual developmental disorder with autism and macrocephaly (OMIM:615032, 1/15)
- CILK1 (ciliogenesis associated kinase 1): Juvenile myoclonic epilepsy (ORPHA:307, occasional); juvenile myoclonic epilepsy 10 (OMIM:617924, 4/13)
- CLCN2 (chloride voltage-gated channel 2): Juvenile myoclonic epilepsy (ORPHA:307, occasional)
- CPA6 (carboxypeptidase A6): Genetic epilepsy with febrile seizure plus (ORPHA:36387, frequent); febrile seizures, familial, 11 (OMIM:614418, 4/4)
- CPLX1 (complexin 1): Myoclonic epilepsy of infancy (ORPHA:86909, occasional)
- CRELD1 (CRELD disulfide isomerase 1): Jeffries-Lakhani neurodevelopmental syndrome (OMIM:620771, 2/18)
- DMXL2 (Dmx like 2): Early infantile developmental and epileptic encephalopathy (ORPHA:1934, occasional)
- DNMT3A (DNA methyltransferase 3 alpha): Tatton-Brown-Rahman overgrowth syndrome (OMIM:615879, 1/1)
- DPP9 (dipeptidyl peptidase 9): hatipoglu immunodeficiency syndrome (OMIM:620331, 1/4)
- DPYD (dihydropyrimidine dehydrogenase): Dihydropyrimidine dehydrogenase deficiency (ORPHA:1675, occasional)
- DTYMK (deoxythymidylate kinase): neurodegeneration, childhood-onset, with progressive microcephaly (OMIM:619847, 1/2)
- DYRK1A (dual specificity tyrosine phosphorylation regulated kinase 1A): DYRK1A-related intellectual disability syndrome due to 21q22.13q22.2 microdeletion (ORPHA:268261, occasional); DYRK1A-related intellectual disability syndrome (OMIM:614104, 1/2)
- EFHC1 (EF-hand domain containing 1): Juvenile myoclonic epilepsy (ORPHA:307, occasional); Juvenile absence epilepsy (ORPHA:1941, occasional)
- EHMT1 (euchromatic histone lysine methyltransferase 1): Kleefstra syndrome 1 (OMIM:610253, 6/118)
- EMC10 (ER membrane protein complex subunit 10): neurodevelopmental disorder with dysmorphic facies and variable seizures (OMIM:619264, 1/2)
- ERLIN2 (ER lipid raft associated 2): Recessive intellectual disability-motor dysfunction-multiple joint contractures syndrome (ORPHA:280384, frequent)
- FBXO28 (F-box protein 28): developmental and epileptic encephalopathy 100 (OMIM:619777, 2/9)
- FDXR (ferredoxin reductase): multiple mitochondrial dysfunctions syndrome 9B (OMIM:620887, 1/1)
- FGF13 (fibroblast growth factor 13): Genetic epilepsy with febrile seizure plus (ORPHA:36387, frequent)
- GABRA1 (gamma-aminobutyric acid type A receptor subunit alpha1): Childhood absence epilepsy (ORPHA:64280, occasional); Juvenile myoclonic epilepsy (ORPHA:307, occasional); Dravet syndrome (ORPHA:33069, frequent); 1 more
- GABRA3 (gamma-aminobutyric acid type A receptor subunit alpha3): epilepsy, X-linked 2, with or without impaired intellectual development and dysmorphic features (OMIM:301091, 1/22)
- GABRB3 (gamma-aminobutyric acid type A receptor subunit beta3): Childhood absence epilepsy (ORPHA:64280, occasional)
- GABRD (gamma-aminobutyric acid type A receptor subunit delta): Juvenile myoclonic epilepsy (ORPHA:307, occasional); epilepsy, idiopathic generalized, susceptibility to, 10 (OMIM:613060); Genetic epilepsy with febrile seizure plus (ORPHA:36387, frequent)
- GABRG2 (gamma-aminobutyric acid type A receptor subunit gamma2): Childhood absence epilepsy (ORPHA:64280, occasional); febrile seizures, familial, 8 (OMIM:607681, 13/14); Genetic epilepsy with febrile seizure plus (ORPHA:36387, frequent); 2 more
- GALC (galactosylceramidase): Late-infantile/juvenile Krabbe disease (ORPHA:206443, occasional)
- GAMT (guanidinoacetate N-methyltransferase): guanidinoacetate methyltransferase deficiency (OMIM:612736, 1/5)
- GLS (glutaminase): global developmental delay, progressive ataxia, and elevated glutamine (OMIM:618412, 1/3)
- GNAO1 (G protein subunit alpha o1): Early infantile developmental and epileptic encephalopathy (ORPHA:1934, occasional)
- GNB1 (G protein subunit beta 1): intellectual developmental disorder, autosomal dominant 42 (OMIM:616973, 1/13)
- GON4L (gon-4 like): Li-Takada-Miyake syndrome (OMIM:621212, 1/1)
- GPT2 (glutamic--pyruvic transaminase 2): Postnatal microcephaly-infantile hypotonia-spastic diplegia-dysarthria-intellectual disability syndrome (ORPHA:477673, occasional)
- GRIA2 (glutamate ionotropic receptor AMPA type subunit 2): neurodevelopmental disorder with language impairment and behavioral abnormalities (OMIM:618917, 1/28)
- GRIN1 (glutamate ionotropic receptor NMDA type subunit 1): Early infantile developmental and epileptic encephalopathy (ORPHA:1934, occasional)
- GRIN2A (glutamate ionotropic receptor NMDA type subunit 2A): Early-onset epileptic encephalopathy and intellectual disability due to GRIN2A mutation (ORPHA:289266, occasional); Self-limited epilepsy with centrotemporal spikes (ORPHA:1945, occasional)
- GRM7 (glutamate metabotropic receptor 7): Early infantile developmental and epileptic encephalopathy (ORPHA:1934, occasional)
- HCN1 (hyperpolarization activated cyclic nucleotide gated potassium channel 1): developmental and epileptic encephalopathy, 24 (OMIM:615871, 5/6); generalized epilepsy with febrile seizures plus, type 10 (OMIM:618482); Genetic epilepsy with febrile seizure plus (ORPHA:36387, frequent)
- HCN2 (hyperpolarization activated cyclic nucleotide gated potassium and sodium channel 2): familial febrile seizures 2 (OMIM:602477)
- HERC2 (HECT and RLD domain containing E3 ubiquitin protein ligase 2): developmental delay with autism spectrum disorder and gait instability (OMIM:615516, 2/7)
- HIVEP2 (HIVEP zinc finger 2): intellectual developmental disorder, autosomal dominant 43 (OMIM:616977, 1/3)
- HMBS (hydroxymethylbilane synthase): ENCEPHALOPATHY, PORPHYRIA-RELATED (OMIM:620704, 1/2)
- HNRNPR (heterogeneous nuclear ribonucleoprotein R): neurodevelopmental disorder with dysmorphic facies and skeletal and brain abnormalities (OMIM:620073, 1/5)
- HS6ST2 (heparan sulfate 6-O-sulfotransferase 2): Paganini-Miozzo syndrome (OMIM:301025, 2/2)
- INPP4A (inositol polyphosphate-4-phosphatase type I A): neurodevelopmental disorder with growth impairment, quadriparesis, and poor or absent speech (OMIM:621354, 1/1)
- JKAMP (JNK1/MAPK8 associated membrane protein): neurodevelopmental disorder with seizures and impaired intellectual and language development (OMIM:621533, 4/4)
- JRK (Jrk helix-turn-helix protein): Childhood absence epilepsy (ORPHA:64280, occasional); Juvenile myoclonic epilepsy (ORPHA:307, occasional)
- KCNA1 (potassium voltage-gated channel subfamily A member 1): Early infantile developmental and epileptic encephalopathy (ORPHA:1934, occasional)
- KCNA2 (potassium voltage-gated channel subfamily A member 2): developmental and epileptic encephalopathy, 32 (OMIM:616366, 1/1)
- KCNJ6 (potassium inwardly rectifying channel subfamily J member 6): Keppen-Lubinsky syndrome (OMIM:614098, 1/3)
- KCNQ2 (potassium voltage-gated channel subfamily Q member 2): seizures, benign familial neonatal, 1 (OMIM:121200, 3/12)
- KCNQ3 (potassium voltage-gated channel subfamily Q member 3): Juvenile myoclonic epilepsy (ORPHA:307, occasional)
- KCTD7 (potassium channel tetramerization domain containing 7): Progressive myoclonic epilepsy type 3 (ORPHA:263516, occasional)
- KDM6B (lysine demethylase 6B): neurodevelopmental disorder with coarse facies and mild distal skeletal abnormalities (OMIM:618505, 1/1)
- KMT5B (lysine methyltransferase 5B): intellectual developmental disorder, autosomal dominant 51 (OMIM:617788, 2/7)
- LGI1 (leucine rich glioma inactivated 1): Early infantile developmental and epileptic encephalopathy (ORPHA:1934, occasional)
- LMNB1 (lamin B1): microcephaly 26, primary, autosomal dominant (OMIM:619179, 1/6)
- LRRC7 (leucine rich repeat containing 7): autosomal dominant intellectual developmental disorder 77 (OMIM:621415, 1/1)
- MAF (MAF bZIP transcription factor): Aymé-Gripp syndrome (ORPHA:1272, occasional)
- MBD5 (methyl-CpG binding domain protein 5): intellectual developmental disorder, autosomal dominant 1 (OMIM:156200, 1/1)
- MBOAT7 (membrane bound acylglycerophosphatidylinositol O-acyltransferase MBOAT7): intellectual developmental disorder, autosomal recessive 57 (OMIM:617188, 2/16)
- MSL2 (MSL complex subunit 2): Karayol-Borroto-Haghshenas neurodevelopmental syndrome (OMIM:620985, 1/1)
- MT-TK (mitochondrially encoded tRNA lysine): Mitochondrial DNA-related cardiomyopathy and hearing loss (ORPHA:1349, occasional)
- MVK (mevalonate kinase): hyperimmunoglobulinemia D with periodic fever (OMIM:260920, 2/10)
- NAV3 (neuron navigator 3): neurodevelopmental disorder with poor or absent speech, dysmorphic facies, and behavioral abnormalities (OMIM:621182, 1/1)
- NEUROD2 (neuronal differentiation 2): Early infantile developmental and epileptic encephalopathy (ORPHA:1934, occasional)
- NFIX (nuclear factor I X): 19p13.3 microduplication syndrome (ORPHA:447980, occasional)
- OTUD7A (OTU deubiquitinase 7A): neurodevelopmental disorder with hypotonia and seizures (OMIM:620790, 1/2)
- PAN2 (poly(A) specific ribonuclease subunit PAN2): developmental delay with variable cardiac and renal congenital anomalies and dysmorphic facies (OMIM:621384, 1/1)
- PCDH19 (protocadherin 19): PCDH19 clustering epilepsy (ORPHA:714652, very frequent); Dravet syndrome (ORPHA:33069, frequent)
- PEPD (peptidase D): prolidase deficiency (OMIM:170100, 2/4)
- PGAP2 (post-GPI attachment to proteins 2): hyperphosphatasia with impaired intellectual development syndrome 3 (OMIM:614207, 1/2)
- PGBD5 (piggyBac transposable element derived 5): neurodevelopmental disorder with seizures, hypotonia, and variable spasticity (OMIM:621482, 3/3)
- PIGA (phosphatidylinositol glycan anchor biosynthesis class A): multiple congenital anomalies-hypotonia-seizures syndrome 2 (OMIM:300868, 1/1)
- PIGH (phosphatidylinositol glycan anchor biosynthesis class H): glycosylphosphatidylinositol biosynthesis defect 17 (OMIM:618010, 1/2)
- PIGP (phosphatidylinositol glycan anchor biosynthesis class P): Early infantile developmental and epileptic encephalopathy (ORPHA:1934, occasional)
- PIGQ (phosphatidylinositol glycan anchor biosynthesis class Q): Early infantile developmental and epileptic encephalopathy (ORPHA:1934, occasional)
- PNKP (polynucleotide kinase 3'-phosphatase): Early infantile developmental and epileptic encephalopathy (ORPHA:1934, occasional)
- POGZ (pogo transposable element derived with ZNF domain): White-Sutton syndrome (ORPHA:468678, very rare); intellectual disability-microcephaly-strabismus-behavioral abnormalities syndrome (OMIM:616364, 1/12)
- PPP2R5C (protein phosphatase 2 regulatory subunit B'gamma): Houge-Janssens syndrome 4 (OMIM:621185, 2/13)
- PRRT2 (proline rich transmembrane protein 2): seizures, benign familial infantile, 2 (OMIM:605751, 2/60); Genetic epilepsy with febrile seizure plus (ORPHA:36387, frequent)
- PTH1R (parathyroid hormone 1 receptor): Eiken syndrome (OMIM:600002, 1/1)
- RFX5 (regulatory factor X5): MHC class II deficiency 5 (OMIM:620818, 1/2)
- RFX7 (regulatory factor X7): intellectual developmental disorder, autosomal dominant 71, with behavioral abnormalities (OMIM:620330, 1/12)
- RHOBTB2 (Rho related BTB domain containing 2): Early infantile developmental and epileptic encephalopathy (ORPHA:1934, occasional)
- RNU12 (RNA, U12 small nuclear): autosomal recessive spinocerebellar ataxia 33 (OMIM:620208, 3/6); Congenital cerebellar ataxia due to RNU12 mutation (ORPHA:512260, frequent)
- RNU2-2 (RNA, U2 small nuclear 2): developmental and epileptic encephalopathy 119 (OMIM:621304, 3/16)
- RNU5B-1 (RNA, U5B small nuclear 1): neurodevelopmental disorder with seizures and joint laxity (OMIM:621302, 1/1)
- RPL10 (ribosomal protein L10): intellectual developmental disorder, X-linked, syndromic 35 (OMIM:300998, 1/4); X-linked intellectual disability-cerebellar hypoplasia-spondylo-epiphyseal dysplasia syndrome (ORPHA:459070, occasional)
- RSRC1 (arginine and serine rich coiled-coil 1): intellectual developmental disorder, autosomal recessive 70 (OMIM:618402, 5/5)
- SATB2 (SATB homeobox 2): chromosome 2q32-q33 deletion syndrome (OMIM:612313, 1/1)
- SCN1A (sodium voltage-gated channel alpha subunit 1): Genetic epilepsy with febrile seizure plus (ORPHA:36387, frequent); Dravet syndrome (ORPHA:33069, frequent); generalized epilepsy with febrile seizures plus, type 2 (OMIM:604403)
- SCN1B (sodium voltage-gated channel beta subunit 1): Genetic epilepsy with febrile seizure plus (ORPHA:36387, frequent); Dravet syndrome (ORPHA:33069, frequent); developmental and epileptic encephalopathy, 52 (OMIM:617350); 2 more
- SCN2A (sodium voltage-gated channel alpha subunit 2): Genetic epilepsy with febrile seizure plus (ORPHA:36387, frequent); Dravet syndrome (ORPHA:33069, frequent); Early infantile developmental and epileptic encephalopathy (ORPHA:1934, occasional)
- SCN8A (sodium voltage-gated channel alpha subunit 8): Myoclonic epilepsy of infancy (ORPHA:86909, occasional); developmental and epileptic encephalopathy, 13 (OMIM:614558, 1/7)
- SCN9A (sodium voltage-gated channel alpha subunit 9): Genetic epilepsy with febrile seizure plus (ORPHA:36387, frequent); Dravet syndrome (ORPHA:33069, frequent)
- SDHB (succinate dehydrogenase complex iron sulfur subunit B): mitochondrial complex 2 deficiency, nuclear type 4 (OMIM:619224, 1/5)
- SETBP1 (SET binding protein 1): intellectual developmental disorder, autosomal dominant 29 (OMIM:616078, 1/6)
- SIK1 (salt inducible kinase 1): Early infantile developmental and epileptic encephalopathy (ORPHA:1934, occasional)
- SLC13A3 (solute carrier family 13 member 3): leukoencephalopathy, acute reversible, with increased urinary alpha-ketoglutarate (OMIM:618384, 1/2)
- SLC25A12 (solute carrier family 25 member 12): developmental and epileptic encephalopathy, 39 (OMIM:612949, 1/2)
- SLC25A22 (solute carrier family 25 member 22): Early infantile developmental and epileptic encephalopathy (ORPHA:1934, occasional)
- SLC32A1 (solute carrier family 32 member 1): Genetic epilepsy with febrile seizure plus (ORPHA:36387, frequent); generalized epilepsy with febrile seizures plus, type 12 (OMIM:620755, 23/33); Early infantile developmental and epileptic encephalopathy (ORPHA:1934, occasional)
- SLC35C1 (solute carrier family 35 member C1): leukocyte adhesion deficiency type II (OMIM:266265, 1/2)
- SLC44A1 (solute carrier family 44 member 1): neurodegeneration, childhood-onset, with ataxia, tremor, optic atrophy, and cognitive decline (OMIM:618868, 1/5)
- SPOUT1 (SPOUT domain containing methyltransferase 1): neurodevelopmental disorder with poor growth, seizures, and brain abnormalities (OMIM:621154, 3/8)
- SPTAN1 (spectrin alpha, non-erythrocytic 1): DEVELOPMENTAL DELAY WITH OR WITHOUT EPILEPSY (OMIM:620540, 4/21)
- SPTBN1 (spectrin beta, non-erythrocytic 1): developmental delay, impaired speech, and behavioral abnormalities (OMIM:619475, 2/29)
- SRPX2 (sushi repeat containing protein X-linked 2): Self-limited epilepsy with centrotemporal spikes (ORPHA:1945, occasional)
- STX1B (syntaxin 1B): generalized epilepsy with febrile seizures plus, type 9 (OMIM:616172, 20/27); Genetic epilepsy with febrile seizure plus (ORPHA:36387, frequent)
- TAF4 (TATA-box binding protein associated factor 4): intellectual developmental disorder, autosomal dominant 73 (OMIM:620450, 2/2)
- TBC1D24 (TBC1 domain family member 24): Myoclonic epilepsy of infancy (ORPHA:86909, occasional); familial infantile myoclonic epilepsy (OMIM:605021)
- TBCD (tubulin folding cofactor D): Early-onset progressive diffuse brain atrophy-microcephaly-muscle weakness-optic atrophy syndrome (ORPHA:496641, very rare)
- THUMPD1 (THUMP domain 1 NAT10 acetyltransferase adaptor): neurodevelopmental disorder with speech delay and variable ocular anomalies (OMIM:619989, 6/11)
- TMEM63B (transmembrane protein 63B): developmental and epileptic encephalopathy 118 (OMIM:621250, 2/2)
- TRIM8 (tripartite motif containing 8): Early infantile developmental and epileptic encephalopathy (ORPHA:1934, occasional)
- TRIT1 (tRNA isopentenyltransferase 1): combined oxidative phosphorylation deficiency 35 (OMIM:617873, 1/1)
- UBR5 (ubiquitin protein ligase E3 component n-recognin 5): neurodevelopmental disorder with speech delay and behavioral abnormalities (OMIM:621372, 2/2)
- UGGT1 (UDP-glucose glycoprotein glucosyltransferase 1): Congenital disorder of glycosylation, type IICC (OMIM:621381, 3/3)
- UNC13A (unc-13 homolog A): neurodevelopmental disorder with speech delay, movement abnormalities, and seizures (OMIM:621456, 1/1)
- VPS11 (VPS11 core subunit of CORVET and HOPS complexes): VPS11-related autosomal recessive hypomyelinating leukodystrophy (ORPHA:466934, frequent)
- WDR11 (WD repeat domain 11): intellectual developmental disorder, autosomal recessive 78 (OMIM:620237, 1/6)
- WDR26 (WD repeat domain 26): Intellectual disability-seizures-abnormal gait-facial dysmorphism syndrome (ORPHA:513456, occasional); Skraban-Deardorff syndrome (OMIM:617616, 9/13)
- YWHAZ (tyrosine 3-monooxygenase/tryptophan 5-monooxygenase activation protein zeta): Popov-Chang syndrome (OMIM:618428, 1/1)

Genes in whose patients this phenotype was looked for and not seen (1):
- SLC12A5 (solute carrier family 12 member 5): epilepsy, idiopathic generalized, susceptibility to, 14 (OMIM:616685, 0/8)

Further genes annotated to more specific terms (27):
- ADORA2A (adenosine A2a receptor)
- AP2M1 (adaptor related protein complex 2 subunit mu 1)
- ATP1A2 (ATPase Na+/K+ transporting subunit alpha 2)
- BCKDK (branched chain keto acid dehydrogenase kinase)
- CACNA1A (calcium voltage-gated channel subunit alpha1 A)
- CNKSR2 (connector enhancer of kinase suppressor of Ras 2)
- COG4 (component of oligomeric golgi complex 4)
- DEPDC5 (DEP domain containing 5, GATOR1 subcomplex subunit)
- FAR1 (fatty acyl-CoA reductase 1)
- GATM (glycine amidinotransferase)
- GTF3C3 (general transcription factor IIIC subunit 3)
- NEXMIF (neurite extension and migration factor)
- NOTCH3 (notch receptor 3)
- NPRL2 (NPR2 like, GATOR1 complex subunit)
- NPRL3 (NPR3 like, GATOR1 complex subunit)
- PSMB9 (proteasome 20S subunit beta 9)
- SCN3A (sodium voltage-gated channel alpha subunit 3)
- SEPSECS (Sep (O-phosphoserine) tRNA:Sec (selenocysteine) tRNA synthase)
- SLC2A1 (solute carrier family 2 member 1)
- SLC6A1 (solute carrier family 6 member 1)
- SYNGAP1 (synaptic Ras GTPase activating protein 1)
- TSEN15 (tRNA splicing endonuclease subunit 15)
- TSEN2 (tRNA splicing endonuclease subunit 2)
- TSEN34 (tRNA splicing endonuclease subunit 34)
- TSEN54 (tRNA splicing endonuclease subunit 54)
- WAC (WW domain containing adaptor with coiled-coil)
- ZFHX3 (zinc finger homeobox 3)

Identifier: HP:0002373
Synonyms: Febrile convulsion; Febrile seizures; Seizures, febrile, in early childhood; Seizures, generalized, associated with fever
Parent terms: is a Seizure precipitated by febrile infection
Child terms with annotated genes: Simple febrile seizure (35); Complex febrile seizure (19)
